# GO0030916 otic vesicle formation

Organism: Mus musculus
Source: miEAA, miRWalk GO mature

microRNAs (4):
- mmu-miR-124-3p
- mmu-miR-145a-5p
- mmu-miR-31-5p
- mmu-miR-758-3p
